Structure: metacarpal bone
Species: Mus musculus
Database: Alliance of Genome Resources curated wild-type expression
Identifier: EMAPA:36158
Parent terms: is a forelimb long bone; part of hand skeleton; part of metacarpus
Child terms with annotated genes: forelimb digit 1 metacarpal (10); forelimb digit 2 metacarpal (14); forelimb digit 3 metacarpal (10); forelimb digit 4 metacarpal (3); forelimb digit 5 metacarpal (4)
Aspect: anatomical structure

Genes expressed here (13):
- Col2a1 (collagen, type II, alpha 1): (TS23, RNA in situ) PMID:9755172
- Rspry1 (ring finger and SPRY domain containing 1): (TS26, immunohistochemistry) PMID:26365341
- Myb (Myb proto-oncogene, transcription factor): (TS25, immunohistochemistry) PMID:25845979; (TS23, immunohistochemistry) PMID:25845979
- Sox5 (SRY (sex determining region Y)-box 5): (TS23, RNA in situ) PMID:9755172
- Epha2 (Eph receptor A2): (TS23, immunohistochemistry) PMID:8183555
- Adamts10 (ADAM metallopeptidase with thrombospondin type 1 motif 10): (TS25, knock-in reporter) PMID:30201140
- Sox6 (SRY (sex determining region Y)-box 6): (TS23, RNA in situ) PMID:9755172
- Smad2 (SMAD family member 2): (TS23, immunohistochemistry) PMID:25155999
- Pcna (proliferating cell nuclear antigen): (TS23, immunohistochemistry) PMID:25845979; (TS25, immunohistochemistry) PMID:25845979
- Fosl2 (fos-like antigen 2): (TS25, RNA in situ) PMID:7700631
- Smad3 (SMAD family member 3): (TS23, immunohistochemistry) PMID:25155999
- Golga2 (golgin A2): (TS24, immunohistochemistry) PMID:24161848
- Sox9 (SRY (sex determining region Y)-box 9): (TS23, RNA in situ) PMID:9755172

Further genes annotated to more specific terms (20):
- Jun (Jun proto-oncogene, AP-1 transcription factor subunit)
- Zfp422 (zinc finger protein 422)
- Wwp2 (WW domain containing E3 ubiquitin protein ligase 2)
- Cthrc1 (collagen triple helix repeat containing 1)
- Ssr1 (signal sequence receptor, alpha)
- Cytl1 (cytokine-like 1)
- Tcam1 (testicular cell adhesion molecule 1)
- Col9a1 (collagen, type IX, alpha 1)
- Slc38a6 (solute carrier family 38, member 6)
- Haus4 (HAUS augmin-like complex, subunit 4)
- Loxl3 (lysyl oxidase-like 3)
- Spmip6 (sperm microtubule inner protein 6)
- Tmem50b (transmembrane protein 50B)
- Stard3nl (STARD3 N-terminal like)
- Tmc5 (transmembrane channel-like gene family 5)
- Fgfrl1 (fibroblast growth factor receptor-like 1)
- Tut7 (terminal uridylyl transferase 7)
- Cenps (centromere protein S)
- Mn1 (Mn1 proto-oncogene, transcriptional regulator)
- Caly (calcyon neuron-specific vesicular protein)
